# phosphorylation

Organism: Danio rerio
Source: Gene Ontology annotations
Aspect: biological process
Evidence codes: ISS sequence or structural similarity

The process of introducing a phosphate group into a molecule, usually with the formation of a phosphoric ester, a phosphoric anhydride or a phosphoric amide.

Genes annotated directly (2):
- coq8aa (coenzyme Q8A, genome duplicate a): involved in, ISS
- tollip (toll interacting protein): involved in, ISS

Further genes annotated to more specific terms (20):
acvr1l camk2a camk2g1 cdkl1 chek1 dclk2a flt4 fyna galk2 glyctk gnptab ikbkg jak1 kdrl melk nlk2 pim2 pomk sik3 yes1

Identifier: GO:0016310
Parent terms: is a phosphate-containing compound metabolic process
Child terms with annotated genes: protein phosphorylation (17); carbohydrate phosphorylation (3)
